# PMC4176154-supp Gku626 nar-01170-met-g-2014-File003.pdf-6-CREB3L4 CREB3L4

Organism: Homo sapiens
Source: Enrichr library Rummagene transcription factors
Set type: gene sets mined from supplementary tables of open-access papers
Resource: https://rummagene.com/

Genes (60):
BHLHE40, CREG1, CREM, CRK, CTCF, CTF1, CTNNB1, DIDO1, DLL1, DLL4, DLX1, DLX3, DLX4, DMRT1, DNMT1, DNMT3B, DOCK11, DONSON, DPF1, DPF2, E2F1, E2F4, E2F5, E2F6, EBF4,
EBP, EGR1, EGR2, EGR4, EHMT1, EHMT2, EIF3A, EIF3J, EIF4A2, ELF1, ELF2, ELF3, ELF5, ELK1, ELK3, EMX1, EMX2, EN1, EN2, EPHA8, ERBB2, ERBB3, ERF, ESR2, ETNK2,
ETV3, EZH2, FAP, FHL1, FIZ1, FOS, FOSL1, FOXA1, FOXA2, FOXC1

Study: PMC4176154
